Transcription factor: ZNF566 (zinc finger protein 566)
Species: Homo sapiens
Database: ChEA3 tissue library, prostate
Content: genes co-expressed with the factor in samples of this tissue

Co-expressed genes (300):
PGBD4, ZNF283, ZNF829, ZNF527, ZNF674, ZNF573, NPFFR1, ZNF546, ZNF234, ZBTB8A, TRIM72, CTD-2521M24.4, NMNAT1, RNF125, ZNF570, DNAAF4, ZNF766, ZFP82, ZNF788P, TCEANC2, ZKSCAN3, MYCBPAP, ALG14, TRMT9B, ZBTB8B,
CTD-2026D20.3, ERCC4, NKAP, SLC28A2, DLEU1, CFAP92, DMAC2L, ZNF791, ST8SIA5, ZNF273, F2RL3, ZNF567, ZNF347, ZNF774, BCAS4, SLC16A10, ZNF268, ZNF891, ABRAXAS1, C5AR2, SYT5, FRRS1L, TMEM236, KIF6, TMEM266,
ZNF568, ZNF713, IKZF3, OPRD1, ZNF85, ZNF644, GPR155, ZNF529, DNAAF1, NEK5, C2orf81, ZNF556, PDE4C, ZNF382, ZNF396, ZFP30, SLITRK5, ZC3H6, AMD1P4, CCNB3P1, LRTOMT, KB-1980E6.2, SPATA17, FAM47E, PCDHB1,
TRAPPC2, ZNF793, EFCAB11, ZNF284, PIGB, CFAP107, MAN1A2, ZNF44, DDX25, RP11-169L17.3, LRRC19, HAUS3, ACSBG1, ZNF383, CACNA1A, CNR2, SAG, ZNF320, RP11-307A17.2, SCIMP, SLC25A53, CTCFL, SERPINA10, MORN3, ZNF850,
AC129778.2, FAM227B, ZFP14, ZNF8, LINC02210, MRPS17P1, MACROD2, SLC60A2, GEMIN6, TRMT10B, AP003068.18, ZNF611, CTD-2245F17.3, SGK3, FAM227A, KCNG4, LPO, RP11-15G8.1, DUSP19, RPP14, INPP5B, RAD9B, AC156455.2, RP11-586D19.1, ZNF20,
KCTD19, MOGAT3, DISP2, LLNLF-187D8.1, ZNF557, ZNF667, ZNF506, SWSAP1, WDR31, CTB-167G5.6, DRAXIN, RYR3, CA6, GVQW1, CRPPA, CCR4, MEFV, SLC35A3, ZNF100, TCEANC, AK9, ACTR3C, A1BG, RHD, HYCC2,
SLC5A5, MOBP, FBXO48, DNAL1, PCDHA9, LILRA5, ZNF554, CSF2RA, TSLIG1, WARS2, FOXL2NB, CCDC27, THAP6, SFXN2, MAS1, CYB5R5, ZNF90, ZNF426, TMEM191C, OR7D2, IFT38, TMEM192, ZNF542P, NQO2, ANKRD20A3P,
RNFT2, ZNF665, GALR1, MINDY2, RP11-2I17.1, MTCO1P25, DTWD1, CCDC171, C2orf92, USP33, RP11-44D5.1, USHBP1, NANOG, RAD51D, ABHD18, ZNF675, RSU1P2, LRRC57, PTGIR, ZNF101, FRA10AC1, TSPAN10, ZDHHC15, CYP3A43, CEP126,
LYRM7, CORIN, SLC7A14, SLC16A4, ZNF70, GDAP2, ZNF37A, ZNF431, KLHL27, PPIL6, PLA2G2C, MMS22L, KLRG1, PLEKHA3, ZNF548, CCL16, ETFBKMT, PAAF1, SPMIP5, P2RX5-TAX1BP3, GPR137C, RP11-111M22.2, EVI5, ZNF785, SYNPO2L,
TNFRSF9, C5orf63, RP13-130D24.1, PTGES3L, GBP1P1, ADAM29, TCF23, METTL15, ANKS4B, MMACHC, RRN3P3, POLR1G, HERC2P5, LCTL, LRRD1, GPALPP1, ABCC9, ZNF321P, VENTXP4, ZNF708, FAM76A, ATP6V0A2, ATP5MGL, ZNF583, SLCO1A2,
SV2C, AK7, IYD, CCDC30, METTL6, TERB1, CATSPERB, AC012454.4, FAM221A, WWOX, BCL2L14, GPLD1, HERC2P8, LRRC8B, CEBPZOS, SCAI, FBXO24, LRRC74B, PKD2L2, FGGY, AC008132.13, FAAP24, AGO3, NSUN4, ABHD1,
ZNF208, ZNF200, AC005752.10, PRR19, SREK1, SVOP, SEPTIN14, ZNF257, CDC20B, SLC26A8, KRABD5, ZNF596, FUT2BP, CA5A, ARID4B, PURA, CACNG8, CMB9-22P13.1, RILPL1, PHACTR1, CROCCP3, ZNF969P, UGT1A1, PLA2G4C, ACOXL
